negative regulation of translation in response to endoplasmic reticulum stress (GO:1902010)
Homo sapiens, miEAA, GO Annotations indirect mature

microRNAs (104):
hsa-let-7a-5p, hsa-miR-106a-3p, hsa-miR-106b-5p, hsa-miR-1184, hsa-miR-1205, hsa-miR-1207-5p, hsa-miR-1257, hsa-miR-1262, hsa-miR-1271-5p, hsa-miR-1299, hsa-miR-1301-3p, hsa-miR-130a-5p, hsa-miR-1321, hsa-miR-133a-3p, hsa-miR-145-5p, hsa-miR-149-3p, hsa-miR-17-3p, hsa-miR-17-5p, hsa-miR-182-5p, hsa-miR-1825, hsa-miR-1909-3p, hsa-miR-193b-3p, hsa-miR-199a-5p, hsa-miR-199b-5p, hsa-miR-203b-3p,
hsa-miR-20a-5p, hsa-miR-20b-5p, hsa-miR-23a-3p, hsa-miR-23b-3p, hsa-miR-23c, hsa-miR-31-5p, hsa-miR-3158-5p, hsa-miR-3173-3p, hsa-miR-3202, hsa-miR-335-5p, hsa-miR-34a-5p, hsa-miR-34c-5p, hsa-miR-3688-5p, hsa-miR-3912-5p, hsa-miR-3915, hsa-miR-3928-3p, hsa-miR-425-3p, hsa-miR-4257, hsa-miR-4265, hsa-miR-4266, hsa-miR-4271, hsa-miR-4281, hsa-miR-4296, hsa-miR-4322, hsa-miR-4455,
hsa-miR-4464, hsa-miR-4474-3p, hsa-miR-4476, hsa-miR-449a, hsa-miR-449b-5p, hsa-miR-4533, hsa-miR-4660, hsa-miR-4695-5p, hsa-miR-4701-3p, hsa-miR-4725-3p, hsa-miR-4725-5p, hsa-miR-4728-5p, hsa-miR-4732-3p, hsa-miR-4739, hsa-miR-4747-5p, hsa-miR-4748, hsa-miR-4756-5p, hsa-miR-4763-3p, hsa-miR-4779, hsa-miR-4790-3p, hsa-miR-484, hsa-miR-5047, hsa-miR-5093, hsa-miR-5195-3p, hsa-miR-5196-5p,
hsa-miR-5197-5p, hsa-miR-519d-3p, hsa-miR-548au-3p, hsa-miR-5697, hsa-miR-6124, hsa-miR-6128, hsa-miR-622, hsa-miR-644a, hsa-miR-6510-5p, hsa-miR-6721-5p, hsa-miR-6722-3p, hsa-miR-6736-5p, hsa-miR-6771-5p, hsa-miR-6780b-5p, hsa-miR-6783-5p, hsa-miR-6785-5p, hsa-miR-6804-5p, hsa-miR-6809-5p, hsa-miR-6815-3p, hsa-miR-6847-5p, hsa-miR-6876-5p, hsa-miR-6883-5p, hsa-miR-6891-5p, hsa-miR-766-5p, hsa-miR-7973,
hsa-miR-875-3p, hsa-miR-891a-3p, hsa-miR-93-5p, hsa-miR-96-5p
